# U2-type prespliceosome

Organism: Danio rerio
Source: Gene Ontology annotations
Aspect: cellular component
Evidence codes: IBA biological aspect of ancestor; IEA electronic annotation

A spliceosomal complex that is formed by association of the 5' splice site with the U1 snRNP, while the branch point sequence is recognized by the U2 snRNP. The prespliceosome includes many proteins in addition to those found in the U1 and U2 snRNPs. Commitment to a given pair of 5' and 3' splice sites occurs at the time of prespliceosome formation.

Genes annotated directly (1):
- snrpc (small nuclear ribonucleoprotein polypeptide C): part of, IEA

Genes annotated directly: part of, IBA (7):
lsm7 luc7l prpf39 sf3b1 si:ch211-114c17.1 snrpg u2af2a

Identifier: GO:0071004
Synonyms: major prespliceosome
Parent terms: is a U2-type spliceosomal complex; is a prespliceosome
